Disease: pancreatic squamous cell carcinoma
Species: Rattus norvegicus
Database: Rat Genome Database disease ontology annotations
Description: A squamous cell carcinoma located in the pancreas.
Identifier: DOID:0080323
Parent terms: is a squamous cell carcinoma; is a pancreatic cancer
Evidence codes: ISO sequence orthology

Genes annotated directly (1):
- Chek2 (checkpoint kinase 2): ISO from ClinVar
